Organism: Drosophila melanogaster
Source: FlyEnrichr library Anatomy GeneRIF Predicted zscore
Set type: genes predicted for the term from their co-expression with genes already linked to it

Genes (11):
noc, shg, ed, en, drl, numb, Inx2, Inx3, ci, hh, salm

Gene list: muscle system
